# StemCell_Koide10_79genes

Organism: Homo sapiens
Source: GeneSigDB
Tissue: Stem Cell
Study organism: Human
Platform: affy_U133Plus2
Source paper: PMID 21152935, TableS21

Supplemental Table 2. Chromosome 18 Leading Edge Gene Set  79 genes which were the genes that contributed the most to the enrichment statistic calculated by the GSEA algorithm (Subramanian et al. 2005)

Genes (78):
- ABCG8 (ATP binding cassette subfamily G member 8)
- ACOX2 (acyl-CoA oxidase 2)
- ADRA2A (adrenoceptor alpha 2A)
- AL121758.1
- ALPI (alkaline phosphatase, intestinal)
- AMN (amnion associated transmembrane protein)
- ANK3 (ankyrin 3)
- ANKS4B (ankyrin repeat and sterile alpha motif domain containing 4B)
- APOA4 (apolipoprotein A4)
- APOB (apolipoprotein B)
- ARHGAP8 (Rho GTPase activating protein 8)
- ARHGEF16 (Rho guanine nucleotide exchange factor 16)
- ATOH1 (atonal bHLH transcription factor 1)
- CALCB (calcitonin related polypeptide beta)
- CBLC (Cbl proto-oncogene C)
- CCL11 (C-C motif chemokine ligand 11)
- CDX1 (caudal type homeobox 1)
- CDX2 (caudal type homeobox 2)
- CGREF1 (cell growth regulator with EF-hand domain 1)
- CLDN3 (claudin 3)
- COTL1 (coactosin like F-actin binding protein 1)
- CPM (carboxypeptidase M)
- CST6 (cystatin E/M)
- DEGS2 (delta 4-desaturase, sphingolipid 2)
- DIO1 (iodothyronine deiodinase 1)
- DLL1 (delta like canonical Notch ligand 1)
- FAAH (fatty acid amide hydrolase)
- FOXA3 (forkhead box A3)
- GAL3ST1 (galactose-3-O-sulfotransferase 1)
- GATA5 (GATA binding protein 5)
- GIPC2 (GIPC PDZ domain containing family member 2)
- GJB1 (gap junction protein beta 1)
- GPA33 (glycoprotein A33)
- GUCA2A (guanylate cyclase activator 2A)
- GUCY2C (guanylate cyclase 2C)
- HGFAC (HGF activator)
- HOXB5 (homeobox B5)
- IFNLR1 (interferon lambda receptor 1)
- IHH (Indian hedgehog signaling molecule)
- MLPH (melanophilin)
- MMP15 (matrix metallopeptidase 15)
- MMRN1 (multimerin 1)
- MOCOS (molybdenum cofactor sulfurase)
- MOGAT2 (monoacylglycerol O-acyltransferase 2)
- NKX2-3 (NK2 homeobox 3)
- NR1H4 (nuclear receptor subfamily 1 group H member 4)
- PKP3 (plakophilin 3)
- PLA2G12B (phospholipase A2 group XIIB)
- PLCH2 (phospholipase C eta 2)
- PPM1H (protein phosphatase, Mg2+/Mn2+ dependent 1H)
- PRAP1 (proline rich acidic protein 1)
- PROZ (protein Z, vitamin K dependent plasma glycoprotein)
- PYY (peptide YY)
- RSAD2 (radical S-adenosyl methionine domain containing 2)
- SCG2 (secretogranin II)
- SEC14L2 (SEC14 like lipid binding 2)
- SEMA4G (semaphorin 4G)
- SIGIRR (single Ig and TIR domain containing)
- SLC25A20 (solute carrier family 25 member 20)
- SLC25A34 (solute carrier family 25 member 34)
- SLC30A10 (solute carrier family 30 member 10)
- SLC37A1 (solute carrier family 37 member 1)
- SLC3A1 (solute carrier family 3 member 1)
- SLC5A9 (solute carrier family 5 member 9)
- SLC6A19 (solute carrier family 6 member 19)
- SNCG (synuclein gamma)
- SOAT2 (sterol O-acyltransferase 2)
- SST (somatostatin)
- ST14 (ST14 transmembrane serine protease matriptase)
- STIMATE (STIM activating enhancer)
- STMN3 (stathmin 3)
- SULT1B1 (sulfotransferase family 1B member 1)
- TM4SF4 (transmembrane 4 L six family member 4)
- TMEM125 (transmembrane protein 125)
- TNC (tenascin C)
- TNFRSF11A (TNF receptor superfamily member 11a)
- TSPAN1 (tetraspanin 1)
- VIL1 (villin 1)
